Organism: Homo sapiens
Source: Harmonizome dataset HuGE Navigator Gene-Phenotype Associations
Set type: phenotype
Association: gene-phenotype associations by automated GWAS curation
Measurement: genetic association by text-mining

Genes (23):
- CCL5 (C-C motif chemokine ligand 5)
- IL1A (interleukin 1 alpha)
- MIF (macrophage migration inhibitory factor)
- NOS3 (nitric oxide synthase 3)
- ICAM1 (intercellular adhesion molecule 1)
- VEGFA (vascular endothelial growth factor A)
- IL6 (interleukin 6)
- IL1RN (interleukin 1 receptor antagonist)
- IL10 (interleukin 10)
- MBL2 (mannose binding lectin 2)
- IL1B (interleukin 1 beta)
- HLA-DRB1 (major histocompatibility complex, class II, DR beta 1)
- PTPN22 (protein tyrosine phosphatase non-receptor type 22)
- NOS2 (nitric oxide synthase 2)
- FCGR2A (Fc gamma receptor IIa)
- IFNG (interferon gamma)
- SELE (selectin E)
- TNF (tumor necrosis factor)
- FCGR3A (Fc gamma receptor IIIa)
- HLA-B (major histocompatibility complex, class I, B)
- CRH (corticotropin releasing hormone)
- IL4 (interleukin 4)
- NFKB1 (nuclear factor kappa B subunit 1)

Gene list: Temporal Arteritis
OMIM mapping confirmed by DO. [LS]. (Human Disease Ontology, DOID_13375)
